Gene list: regulation of cell projection assembly
Species: Homo sapiens
Database: Harmonizome dataset GO Biological Process Annotations 2015
Description: Any process that modulates the rate, frequency, or extent of cell projection assembly. (Gene Ontology, GO_0060491)
Link: http://amigo.geneontology.org/amigo/term/GO:0060491
Set type: biological process

Genes (126):
- RABGAP1 (RAB GTPase activating protein 1)
- TBC1D17 (TBC1 domain family member 17)
- RAB17 (RAB17, member RAS oncogene family)
- ATG5 (autophagy related 5)
- NEURL1 (neuralized E3 ubiquitin protein ligase 1)
- TENM1 (teneurin transmembrane protein 1)
- ARF6 (ARF GTPase 6)
- TWF2 (twinfilin actin binding protein 2)
- TBC1D14 (TBC1 domain family member 14)
- KANK1 (KN motif and ankyrin repeat domains 1)
- ESPN (espin)
- SRGAP2C (SLIT-ROBO Rho GTPase activating protein 2C)
- SSH3 (slingshot protein phosphatase 3)
- ICAM1 (intercellular adhesion molecule 1)
- TBC1D21 (TBC1 domain family member 21)
- WASL (WASP like actin nucleation promoting factor)
- BIN3 (bridging integrator 3)
- F2RL1 (F2R like trypsin receptor 1)
- RAB5A (RAB5A, member RAS oncogene family)
- CDC42EP3 (CDC42 effector protein 3)
- CDC42EP4 (CDC42 effector protein 4)
- BCAS3 (BCAS3 microtubule associated cell migration factor)
- MYO10 (myosin X)
- CCL21 (C-C motif chemokine ligand 21)
- TBC1D15 (TBC1 domain family member 15)
- USP17L2 (ubiquitin specific peptidase 17 like family member 2)
- MYO3A (myosin IIIA)
- TBC1D10C (TBC1 domain family member 10C)
- RAC1 (Rac family small GTPase 1)
- HRAS (HRas proto-oncogene, GTPase)
- TBC1D24 (TBC1 domain family member 24)
- TBC1D9B (TBC1 domain family member 9B)
- EPHA2 (EPH receptor A2)
- APC (APC regulator of Wnt signaling pathway)
- TACSTD2 (tumor associated calcium signal transducer 2)
- BRK1 (BRICK1 subunit of SCAR/WAVE actin nucleating complex)
- CYLD (CYLD lysine 63 deubiquitinase)
- DPYSL3 (dihydropyrimidinase like 3)
- KLHL41 (kelch like family member 41)
- DMTN (dematin actin binding protein)
- CLRN1 (clarin 1)
- PFN2 (profilin 2)
- GPM6A (glycoprotein M6A)
- RAP1GAP (RAP1 GTPase activating protein)
- IFT88 (intraflagellar transport 88)
- NCKAP1 (NCK associated protein 1)
- ATP8B1 (ATPase phospholipid transporting 8B1)
- HRG (histidine rich glycoprotein)
- MYO3B (myosin IIIB)
- WASF2 (WASP family member 2)
- CDC42EP2 (CDC42 effector protein 2)
- IFT140 (intraflagellar transport 140)
- TBC1D20 (TBC1 domain family member 20)
- ACTR3 (actin related protein 3)
- CDC42EP5 (CDC42 effector protein 5)
- ARPC2 (actin related protein 2/3 complex subunit 2)
- TGFBR1 (transforming growth factor beta receptor 1)
- FER (FER tyrosine kinase)
- KIT (KIT proto-oncogene, receptor tyrosine kinase)
- TBC1D8 (TBC1 domain family member 8)
- TBC1D13 (TBC1 domain family member 13)
- PLXNB3 (plexin B3)
- CCL19 (C-C motif chemokine ligand 19)
- TBC1D16 (TBC1 domain family member 16)
- EVL (Enah/Vasp-like)
- TBC1D10B (TBC1 domain family member 10B)
- FNBP1L (formin binding protein 1 like)
- TBC1D22A (TBC1 domain family member 22A)
- WDPCP (WD repeat containing planar cell polarity effector)
- PPP1R16B (protein phosphatase 1 regulatory subunit 16B)
- PRKCD (protein kinase C delta)
- EPS8L1 (EPS8 signaling adaptor L1)
- PODXL (podocalyxin like)
- TBC1D1 (TBC1 domain family member 1)
- TBC1D30 (TBC1 domain family member 30)
- TBC1D7 (TBC1 domain family member 7)
- KLF5 (KLF transcription factor 5)
- ATG3 (autophagy related 3)
- SRF (serum response factor)
- COBL (cordon-bleu WH2 repeat protein)
- TBC1D22B (TBC1 domain family member 22B)
- ARAP1 (ArfGAP with RhoGAP domain, ankyrin repeat and PH domain 1)
- SSH1 (slingshot protein phosphatase 1)
- TBC1D10A (TBC1 domain family member 10A)
- RHOG (ras homolog family member G)
- SLIT2 (slit guidance ligand 2)
- RHOQ (ras homolog family member Q)
- RAC2 (Rac family small GTPase 2)
- ARHGAP24 (Rho GTPase activating protein 24)
- PLD1 (phospholipase D1)
- ODAD3 (outer dynein arm docking complex subunit 3)
- FUZ (fuzzy planar cell polarity protein)
- HAP1 (huntingtin associated protein 1)
- C15orf62 (chromosome 15 open reading frame 62)
- VDAC3 (voltage dependent anion channel 3)
- FAM110C (family with sequence similarity 110 member C)
- MTOR (mechanistic target of rapamycin kinase)
- BBS4 (Bardet-Biedl syndrome 4)
- TBC1D19 (TBC1 domain family member 19)
- TBC1D5 (TBC1 domain family member 5)
- WNT1 (Wnt family member 1)
- TGFB3 (transforming growth factor beta 3)
- PALM (paralemmin)
- AGRN (agrin)
- SSH2 (slingshot protein phosphatase 2)
- EVI5L (ecotropic viral integration site 5 like)
- CDC42EP1 (CDC42 effector protein 1)
- TBC1D2 (TBC1 domain family member 2)
- RALA (RAS like proto-oncogene A)
- CDC42 (cell division cycle 42)
- IFT20 (intraflagellar transport 20)
- TBC1D2B (TBC1 domain family member 2B)
- EPS8L2 (EPS8 signaling adaptor L2)
- MIEN1 (migration and invasion enhancer 1)
- EVI5 (ecotropic viral integration site 5)
- SRC (SRC proto-oncogene, non-receptor tyrosine kinase)
- CCR7 (C-C motif chemokine receptor 7)
- SH3YL1 (SH3 and SYLF domain containing 1)
- PFN1 (profilin 1)
- SGSM3 (small G protein signaling modulator 3)
- CAPZB (capping actin protein of muscle Z-line subunit beta)
- NLGN1 (neuroligin 1)
- WASHC1 (WASH complex subunit 1)
- AQP1 (aquaporin 1 (Colton blood group))
- USP6NL (USP6 N-terminal like)
- GAP43 (growth associated protein 43)
